glycolipid translocation
Escherichia coli K-12, Gene Ontology annotations

The translocation, or flipping, of glycolipid molecules from one monolayer of a membrane bilayer to the opposite monolayer.

Identifier: GO:0034203
Parent terms: is a lipid translocation; is a glycolipid transport
Aspect: biological process
Evidence codes: IMP mutant phenotype

Genes annotated directly (1):
- murJ (lipid II flippase MurJ): involved in, IMP PMID:25013077
